PD224579
Homo sapiens, Probes & Drugs

Targets (9):
- CCNA2 (cyclin A2): biochemical pActivity 7.31
- CCNH (cyclin H): biochemical pActivity 6.2
- CCNK (cyclin K): biochemical pActivity 7.16
- CCNT1 (cyclin T1): biochemical pActivity 7.85
- CDK12 (cyclin dependent kinase 12): covalent; biochemical pActivity 7.16
- CDK13 (cyclin dependent kinase 13): biochemical pActivity 7.3
- CDK2 (cyclin dependent kinase 2): biochemical pActivity 7.31
- CDK7 (cyclin dependent kinase 7): biochemical pActivity 6.2
- CDK9 (cyclin dependent kinase 9): biochemical pActivity 7.85
